GOBP_RESPONSE_TO_VITAMIN_E
Mus musculus, MSigDB 2026.2.Mm, GO biological process

response to vitamin E

Exact source: GO:0033197

Members (11):
Becn1, Gstt1, Cat, Col1a1, Lep, Ccnd1, Eif2ak2, Alad, Srsf2, Gpx1, Ada
